GO term: bis(5'-nucleosyl)-tetraphosphatase (asymmetrical) activity
Species: Nakaseomyces glabratus CBS 138
Database: Gene Ontology annotations
Description: Catalysis of the reaction: P(1),P(4)-bis(5'-nucleosyl)tetraphosphate + H2O = NTP + NMP. Acts on bis(5'-guanosyl)-, bis(5'-xanthosyl)-, bis(5'-adenosyl)- and bis(5'-uridyl)-tetraphosphate.
Identifier: GO:0004081
Parent terms: is a bis(5'-nucleosyl)-tetraphosphatase activity
Aspect: molecular function
Evidence codes: IEA electronic annotation

Genes annotated directly (1):
- CAGL0G04147g: enables, IEA
